# nuclear factor of activated T-cells signaling pathway

Organism: Rattus norvegicus
Source: Rat Genome Database Pathway Ontology annotations
Evidence codes: ISO sequence orthology

Members of the NFAT family of transcription factors, once de-phosphorylated by calcineurin, translocate from the cytoplasm to the nucleus where they induce the transcription of genes involved in the immune response and cell-cell interactions. NFAT signaling is believed to play important roles in the development and function of the cardiovascular system.

Genes annotated directly (3):
- Nfatc2 (nuclear factor of activated T-cells 2): ISO PMID:15336966
- Nfatc3 (nuclear factor of activated T-cells 3): ISO PMID:15336966
- Nfatc4 (nuclear factor of activated T-cells 4): ISO PMID:15336966

Identifier: PW:0000317
Parent terms: is a transcription factor mediated signaling pathway; is a transcription pathway via transcription factor mediated signaling
